macrophage activation
Danio rerio, FishEnrichr library Phenotype GeneRIF Predicted zscore

Set type: genes predicted for the term from their co-expression with genes already linked to it

Genes (79):
slc7a7, mfng, rgs2, aicda, entpd1, cxcl11.8, pth4, wasb, galr1a, ponzr1, ifi30a, foxo1a, myb, adora2aa, npc1, lgals2a, dtx4a, pmaip1, rac2, cxcr4b, jade1, fgf5, tnni1a, ifng1r, tlr3,
cyp19a1a, enpp1, scfd1, cebpa, tnfrsf1a, tafazzin, tgfb1b, kitb, il6r, havcr1, irf7, nol9, casr, mafba, irf8, itpr3, tcf7, rnf213a, cbfb, nkx1-2a, hdac9b, tnfb, tnfa, mpeg1.1, spi1b,
fignl1, gdnfa, gcgrb, stat5a, acd, slc3a2a, adora2b, lrrk2, cdk10, grna, rpl3, cxcl11.1, csnk1da, cnr2, rasgrp4, klf2b, lmo2, fgf1a, mcamb, runx3, tlr1, mmp25b, lyn, cxcr2, csrnp1a,
pax5, cd79a, rpl22l1, zap70
